Organism: Danio rerio
Source: FishEnrichr library GO Biological Process 2018
Set type: genes annotated to a Gene Ontology biological process

Genes (51):
- rab3gap1 (RAB3 GTPase activating protein subunit 1)
- tbc1d4 (TBC1 domain family, member 4)
- si:ch211-239f4
- rap1gds1 (RAP1, GTP-GDP dissociation stimulator 1)
- si:dkey-21e13
- si:dkeyp-69c1
- ccl25b (C-C motif chemokine ligand 25b)
- ccl39.6 (chemokine (C-C motif) ligand 39, duplicate 6)
- LOC101884623
- sgsm1b (small G protein signaling modulator 1b)
- adcyap1b (adenylate cyclase activating polypeptide 1b)
- ccl38
- tbc1d2 (TBC1 domain family, member 2)
- si:ch211-266k8
- tbc1d17 (TBC1 domain family, member 17)
- si:dkey-151m15
- ccl44 (chemokine (C-C motif) ligand 44)
- tbc1d25 (TBC1 domain family, member 25)
- tbck (TBC1 domain containing kinase)
- tbc1d10ab (TBC1 domain family, member 10Ab)
- tbc1d7 (TBC1 domain family, member 7)
- tbc1d10aa (TBC1 domain family, member 10Aa)
- ccl34b
- ccl38a
- tbc1d22b (TBC1 domain family, member 22B)
- evi5b (ecotropic viral integration site 5b)
- ralgapb (Ral GTPase activating protein non-catalytic subunit beta)
- ccl35
- rabgap1l (RAB GTPase activating protein 1-like)
- tbc1d5 (TBC1 domain family, member 5)
- si:ch211-215c18
- tbc1d10c (TBC1 domain family, member 10C)
- tbc1d8 (TBC1 domain family member 8)
- tbc1d1 (TBC1 (tre-2/USP6, BUB2, cdc16) domain family, member 1)
- tbc1d14 (TBC1 domain family, member 14)
- tbc1d12b (TBC1 domain family, member 12b)
- adcyap1a (adenylate cyclase activating polypeptide 1a)
- tbc1d12a (TBC1 domain family, member 12a)
- tbc1d15 (TBC1 domain family, member 15)
- tbc1d16 (TBC1 domain family, member 16)
- grtp1a (growth hormone regulated TBC protein 1a)
- adprh (ADP-ribosylarginine hydrolase)
- sgsm1a (small G protein signaling modulator 1a)
- evi5a (ecotropic viral integration site 5a)
- grtp1b (growth hormone regulated TBC protein 1b)
- tbc1d9 (TBC1 domain family, member 9 (with GRAM domain))
- tbc1d9b (TBC1 domain family member 9b)
- tbc1d22a (TBC1 domain family, member 22a)
- ccl25a (C-C motif chemokine ligand 25a)
- ccl36
- ralbp1 (ralA binding protein 1)

Set: positive regulation of GTPase activity (GO:0043547)
